Term: bone benign neoplasm
Species: Homo sapiens
Database: DISEASES (Jensen lab), knowledge channel; confidence from 1 to 5
Description: A connective tissue benign neoplasm that is located in bone.
Identifier: DOID:0060094
Parent terms: is a connective tissue benign neoplasm; is a bone disease
Child terms with annotated genes: capillary hemangioma (1)

Genes annotated directly (1):
- ODAM (odontogenic, ameloblast associated): confidence 4, AmyCo

Further genes annotated to more specific terms (1):
- VHL (von Hippel-Lindau tumor suppressor)
